# 3-methylglutaconic aciduria type 3 pathway

Organism: Homo sapiens
Source: Rat Genome Database Pathway Ontology annotations
Evidence codes: EXP inferred from experiment

A syndrome consisting of early-onset bilateral optic atrophy associated with later-onset spasticity and cognitive deficit.

Genes annotated directly: EXP from SMPDB (30):
ABAT ACAA2 ACAD8 ACADM ACADS ACADSB ACAT1 ALDH2 ALDH6A1 AOX1 AUH BCAT1 BCKDHA BCKDHB DBT DLD ECHS1 HIBADH HIBCH HMGCL HMGCS2 HSD17B10 IVD MCCC1 MCCC2
MCEE MMUT OXCT1 PCCA PCCB

Identifier: PW:0002275
Synonyms: 3-methylglutaconic aciduria type III pathway; autosomal recessive optic atrophy plus syndrome pathway; autosomal recessive optic atrophy type 3 pathway; Costeff optic atrophy syndrome pathway; Costeff syndrome pathway; infantile optic atrophy with chorea and spastic paraplegia pathway
Parent terms: is a neurological disorder pathway; is a inborn error of metabolism pathway; is a movement disorder pathway
